# negative regulation of mitotic cell cycle phase transition

Organism: Homo sapiens
Source: Gene Ontology annotations
Aspect: biological process
Evidence codes: IDA direct assay; IEA electronic annotation; ISS sequence or structural similarity

Any process that stops, prevents or reduces the frequency, rate or extent of mitotic cell cycle phase transition.

Genes annotated directly (5):
- ZFP36L1 (ZFP36 like 1 zinc finger CCCH-type): involved in, ISS; IEA
- MAD2L1 (mitotic arrest deficient 2 like 1): involved in, IEA
- HASPIN (histone H3 associated protein kinase): involved in, IEA
- ZFP36L2 (ZFP36 like 2 zinc finger CCCH-type): involved in, ISS; IEA
- RGCC (regulator of cell cycle): involved in, IDA PMID:17146433

Further genes annotated to more specific terms (160):
ABRAXAS1, ACVR1, APC, ATM, ATR, AURKB, AVEN, BABAM1, BABAM2, BARD1, BIRC5, BLM, BRCA1, BRCC3, BRD7, BRSK1, BUB1, BUB1B, BUB3, CACNB4, CCL2, CCND1, CDC14B, CDC20, CDC7,
CDC73, CDK1, CDK2, CDK2AP2, CDK5RAP3, CDKN1A, CDKN1B, CDKN1C, CDKN2B, CDKN2D, CENPF, CHEK1, CHFR, CHMP4C, CLSPN, CRLF3, DACT1, DBF4, DCUN1D3, DGKZ, DLG1, DONSON, DTL, E2F7, ETAA1,
FAM107A, FBXO31, FBXO5, FHL1, FOXN3, FZR1, GFI1B, GPNMB, GPR132, GTPBP4, HEXIM2, HUS1, HUS1B, IER3, IK, INHBA, INIP, INTS3, JADE1, KANK2, KLF4, KLHL22, KNTC1, MAD1L1, MAD2L2,
MBTPS1, MIIP, MIR133A1, MIR133B, MIR137, MIR15A, MIR15B, MIR16-1, MIR193A, MIR195, MIR19B1, MIR26A1, MIR29A, MIR29B1, MIR29C, MIR30C2, MIR362, MIR451A, MIR638, MIR892B, MRE11, MRNIP, MUC1, MYO16, NABP1,
NABP2, NAE1, NBN, NDC80, NOP53, NUF2, PABIR1, PDIK1L, PINX1, PKD2, PKMYT1, PLK1, PLK3, PRKDC, PRMT2, PTEN, RAD17, RAD21, RAD50, RB1, RBBP8, RBL1, RBL2, RFPL1, RFWD3,
RINT1, RPA2, RPS27L, SDE2, SLFN11, SPC24, SPC25, SPDL1, STK35, TAOK1, TAOK2, TAOK3, TEX14, TFDP3, TICRR, TOPBP1, TP53, TPR, TRIAP1, TRIM39, TRIP13, TTK, UIMC1, USP44, VPS4A,
WAC, WEE1, ZC3H12D, ZFYVE19, ZNF207, ZNF655, ZNF830, ZW10, ZWILCH, ZWINT

Identifier: GO:1901991
Synonyms: down regulation of mitotic cell cycle phase transition; down-regulation of mitotic cell cycle phase transition; downregulation of mitotic cell cycle phase transition
Parent terms: is a negative regulation of mitotic cell cycle; is a negative regulation of cell cycle phase transition; is a regulation of mitotic cell cycle phase transition
Regulates: negatively regulates mitotic cell cycle phase transition
Child terms with annotated genes: negative regulation of exit from mitosis (1); negative regulation of G2/M transition of mitotic cell cycle (70); negative regulation of mitotic metaphase/anaphase transition (32); negative regulation of G1/S transition of mitotic cell cycle (67)
